# MFM-223

Organism: Homo sapiens
Source: Harmonizome dataset COSMIC Cell Line Gene CNV Profiles
Set type: cell line
Association: gene-cell line associations by copy number variation of gene across cell lines
Measurement: copy number variation by microarray

Human breast carcinoma; established from the pleural effusion of a post-menopausal breast cancer patient without any prior treatment (tumor: widespread ductal mammary carcinoma T4 N2 M1 with histological grade III); cells were described to express androgen, estrogen and progesterone receptors. (BRENDA Tissue and Enzyme Source Ontology, BTO_0001961)

High copy number (1108):
PHACTR2, NACC1, SNORD41, GHITM, MAP1S, RPL18A, USE1, PGLS, IQCN, INSL3, NMBR, SSBP4, PGPEP1, LRRC25, CALR, IFI30, LSM4, DDA1, ISYNA1, ZNF490, UBA52, RNASEH2A, REX1BD, LINC00052, CALR3,
SAMD1, ZNF844, CHERP, UPF1, COMP, KCNN1, LYL1, MIR4465, C19orf44, FCHO1, EPS15L1, KXD1, F2RL3, ZNF625, HOOK2, JAK3, KLF1, RTBDN, CDHR1, ZNF788P, NR2C2AP, MPV17L2, TMEM161A, CERS1, NXNL1,
ZNF709, ZNF700, RFX1, ANKLE1, NTRK3-AS1, PRKACA, ZNF136, MIR3189, MIR3188, SNORA68, PALM3, DHPS, NDUFA13, GPR15LG, BABAM1, MIR181D, MIR181C, ABHD8, USHBP1, LOC113230, LPAR2, RGR, DAND5, SLC5A5, MAN2B1,
ZNF69, PIK3R2, CIB3, GMIP, DCAF15, SLC35E1, KLHL26, PRDX2, NR2F6, TMEM221, SUGP2, MAST1, MAST3, FARSA, SLC27A1, ZNF564, ZNF563, GADD45GIP1, ZNF763, MYO9B, NWD1, BRME1, PODNL1, ZNF878, PBX4,
B3GNT3, YJEFN3, GET3, ADAT2, GTPBP3, RLN3, SMIM7, ARRDC2, FBXW9, ZNF791, ZNF799, SYCE2, HAUS8, DNASE2, C19orf67, RAB3A, ARMC6, ZNF44, MEF2B, ZNF101, UNC13A, AP1M1, COLGALT1, SLC25A42, BORCS8,
NIBAN3, IER2, OCEL1, AIG1, HOMER3, NANOS3, GCDH, JUNB, JUND, FUCA2, ELL, VTA1, WDR83, CCSER2, CILP2, CRTC1, RAD23A, MIR23AHG, FAM32A, TSSK6, PLVAP, NTRK3, BORCS8-MEF2B, TMEM59L, DDX49,
ATP13A1, ZNF433, IL12RB1, PEX3, LINC00858, CRLF1, SIN3B, LRIT2, LRIT1, IL27RA, GDF15, ZNF20, TMEM38A, TRMT1, TRIR, CCDC124, CPAMD8, MRPL34, HIVEP2, COPE, GDF1, RFXANK, BEST2, TNPO2, MVB12A,
HSH2D, BST2, ZNF442, ZNF443, LINC00663, LOC100132735, MED26, ANO8, STX10, LOC285740, ADGRG6, CC2D1A, WDR83OS, LOC153910, FKBP8, MIR3668, ZNF625-ZNF20, NFIX, HDDC3, LINC00930, AEN, FANCI, TICRR, MESP1, MRI1,
MRPS11, ZNF627, KIF7, SV2B, MAN2A2, MFGE8, C15orf32, MRPL46, ABHD2, ZNF823, RAB8A, PEX11A, FER, FES, MIR1179, ACAN, POLG, PRC1, ST8SIA2, C19orf53, YJU2B, TPM4, UNC45A, ZNF833P, RCCD1,
CACNA1A, DET1, PRC1-AS1, ISG20, PLIN1, LINC00928, MIR9-3HG, EFNA5, ZNF491, MIR3529, ZNF506, SLCO3A1, RLBP1, ZNF439, ZSWIM4, HAPLN3, MIR7-2, FURIN, WDR93, VPS33B, MIR9-3, ZNF440, ZNF441, LINC00661, LINC00905,
RHCG, GDPGP1, ARPIN-AP3S2, HIGD2B, MIR630, TMEM202, GOLGA6B, ARIH1, NR2E3, MIR5094, PKM, ASAH2, CIB1, TTLL13, ALKAL2, SH3YL1, PXDN, ZNF774, AP3S2, TPO, FAM110C, SNTG2, QRSL1, HEXA-AS1, HEXA,
ZNF710, CELF6, IDH2, PARP6, CRTC3, BBS4, ACP1, TMEM18, GABARAPL3, PLB1, NGRN, IQGAP1, BLM, SEMA4B, GRAMD2A, CDC42EP3, UBE2D1, TFAM, FAM133CP, A1CF, ASAH2B, RTN4IP1, MTRES1, BICC1, LOC100422737,
MYT1L, CISD1, TTC7A, CRYBG1, MCFD2, DKK1, SNORD127, FANCM, AGAP5, PRKG1-AS1, DORIP1, POFUT4, SEC24C, KLHL28, PHYHIPL, CHCHD1, NDST2, GLUD1P3, PRPF39, ZSWIM8, BMS1P4, MIS18BP1, FKBP3, FAM13C, CABCOCO1,
LINC00871, FSCB, MRLN, MIR548AV, CCDC6, ARID5B, FGFR2, SLC16A9, LINC01553, TMEM26, RTKN2, RHOBTB1, CDK1, RPL10L, EGR2, KCNMA1, ZNF365, ZMIZ1-AS1, ANK3, ADO, EIF5AL1, PPIF, LINC00293, ZMIZ1, DLG5,
DLG5-AS1, LINC00595, LINC00856, MIR548Y, PLAC9, LOC100287846, RPS24, POLR3A, LRFN5, LINC00857, ANXA11, ALDH3B2, UNC93B1, TRAPPC6B, GPR152, DOC2GP, CDK2AP2, TMEM134, RPS6KB2, PTPRCAP, PNN, CABP2, CARNS1, GEMIN2, ACY3,
MIA2, CORO1B, NUDT8, SEC23A, CABP4, AIP, PITPNM1, TBX10, LINC00639, GSTP1, NDUFV1-DT, NDUFV1, CLEC14A, SSTR1, FOXA1, TTC6, MIPOL1, SLC25A21-AS1, SLC25A21, IGHMBP2, MRPL21, MRGPRD, MRGPRF, SRD5A1, NSUN2,
IRX2, IRX2-DT, UBE2QL1, MIR4454, LINC02145, TPCN2, MED10, CFAP90, IRX1, ADAMTS16, ANKRD33B, MTRR, CCT5, CMBL, MARCHF6, ATPSCKMT, DAP, ROPN1L-AS1, FASTKD3, ROPN1L, MIR4636, DROSHA, BASP1-AS1, C5orf22, MIR4458,
TARS1, LOC729506, MARCHF11, SNORD123, BASP1, ZNF622, CARD6, TTC33, NPR3, RPL37, RETREG1, PRKAA1, LOC100506548, SEMA5A, TAS2R1, RXFP3, LOC340113, SUB1, SNORD72, LOC401177, AMACR, MYO10, MROH2B, PTGER4, PLCXD3,
SLC45A2, C1QTNF3, C7, MIR4637, MIR3650, SPEF2, RICTOR, LOC100130744, NUP155, DAB2, GDNF-AS1, WDR70, EGFLAM-AS4, EGFLAM-AS2, DNAH5, CPLANE1, ANKH, GDNF, OTULINL, EGFLAM, FYB1, C9, C6, IL7R, LIFR,
SLC1A3, LOC100506639, CAPSL, NIPBL, HMGCS1, ZBTB35, CCL28, GHR, ANXA2R, OSMR, LOC646719, OXCT1, LOC648987, FBXO4, LOC153684, TRIO, RIMOC1, LOC100132356, RANBP3L, TMEM267, SELENOP, CCDC152, UGT3A2, UGT3A1, SKP2,
PAIP1, MIR580, C5orf34, RNF139, LMBRD2, FBXL7, MRPS30, AGXT2, DNAJC21, FGF10, RAD1, PRLR, TYW2, HCN1, RAI14, TTC23L, BRIX1, TMEM65, NDUFB9, NNT, MTSS1, TATDN1, FER1L6-AS1, SNORA31, ZNF572,
WASHC5, SQLE, FER1L6, MYEOV, LOC340107, FGF3, NSMCE2, FGF4, TRIB1, FGF19, CCND1, LTO1, LINC00861, SNORA25, DMD, LOC649352, STS, KDM6A, DEFA10P, MID1, PUDP, DUSP21, FAM47C, DIPK2B, CASK,
MAOB, MIR4767, GPR143, MAOA, CNKSR2, EFHC2, SSX6P, SPACA5, VCX2, ZNF630, FTHL18P, BCOR, FUNDC1, POLA1, TBL1X, SHROOM2, FAM47A, LINC01546, NLGN4X, MXRA5, ZNF596, XK, OTC, CYBB, SCARNA23,
PCYT1B, RP2, PRKX, ARSH, MAGED4, ARSF, SNORA11D, RPL23AP53, KLHL34, SLC9A7, VCX3A, GPR82, CDKL5, NDP, SHROOM4, TMEM47, GPR34, FAM66A, CHST7, MIR502, SH3KBP1, LINC01545, USP9X, DYNLT3, CFAP47,
BCLAF3, MIR188, GLOD5, SPANXN5, ZNF674-AS1, ZNF674, MIR501, PPEF1, SYTL5, SSX2, ZFX, MIR532, WAS, DGKK, DDX53, XAGE5, MIR362, CLCN5, CLCN4, MID1IP1, WWC3, RPGR, NUDT10, NUDT11, CCNB3,
SUV39H1, MAGEB18, MAGEB10, MAGEB16, AKAP4, RS1, LOC389906, TFE3, CCDC120, SRPX, GRIPAP1, MIR4770, KCND1, TSPAN7, LOC100288814, MIR500A, MIR500B, SMPX, SSX2B, VENTXP1, MIR660, BMP15, OTUD5, ARX, KRABD4,
PDK3, SYP, CXorf58, KLHL15, WDR13, NYX, OR4F21, UBA1, INE1, USP11, MAGED4B, GPKOW, CCDC22, LOC729609, TASL, PAGE4, PAGE1, PRAF2, ZFX-AS1, WDR45, SCML2, PHEX-AS1, HDAC6, SUPT20HL2, SUPT20HL1,
GAGE10, APOO, MPC1L, MIR221, FAM47B, DCAF8L1, DCAF8L2, FOXP3, PPP1R3F, TDRP, EIF2S3, AMELX, LOC392452, PHKA2-AS1, ITIH6, MIR23C, UXT, CDK16, USP27X-DT, PHEX, MAGED2, PLP2, RBM3, ZNF182, MED14,
CACNA1F, PQBP1, USP27X, PRICKLE3, RBM10, TIMM17B, MIR222, ERAS, ATP6AP2, IL1RAPL1, MAGEB6, MAGEB5, CXorf38, ARHGAP6, TAB3, PHKA2, VCX3B, PIM2, SLC35A2, PCSK1N, FBXO25, DDX3X, GATA1, CXXC1P1, MAGIX,
LOC100132831, CFP, EBP, GAGE1, GAGE4, TIMP1, FANCB, ZNF81, GAGE13, SYAP1, GAGE8, SYN1, CENPVL1, TBC1D25, RGN, AP1S2, NHS, PORCN, CBLL2, PRDX4, GK, FAM9B, FAM9A, CTPS2, ZNF157,
YY2, SMS, MAGED1, GAGE12J, GAGE12D, GAGE12F, GLRA2, ELK1, MBTPS2, PPP4R3C, ASB12, ZNF41, HCCS, GAGE2D, ANOS1, MIR4768, MIR4769, GAGE2E, GAGE2A, GAGE2B, GAGE2C, TXLNG, ACOT9, GSPT2, MTMR8,
SAT1, S100G, PTCHD1, ARAF, SNORA11C, MOSPD2, NDUFB11, ADGRG2, BEND2, AMER1, PDHA1, SLC38A5, CA5B, INE2, DEFA1, SCML1, MAP3K15, BMX, MAGEB17, ARHGEF9, SSX5, SSX3, SSX1, SSX9P, FAM9C,
FTSJ1, GRPR, CA5BP1, OFD1, REPS2, RAI2, CLTRN, SSX4B, ZRSR2, RBBP7, MAGEB2, MAGEB3, MAGEB1, MAGEB4, NR0B1, ACE2, GPM6B, ASB9, FTHL17, ATXN3L, TRAPPC2, TMSB4X, TCEANC, MSL3, FRMPD4,
GEMIN8, POU5F2, PRPS2, TLR8-AS1, EGFL6, RAB9A, RAB9BP1, TLR7, TLR8, STARD8, DEFT1P, YIPF6, ARB2A, DEFA1B, DEFA4, KIAA0825, MIR1468, NR2F1-AS1, EFNB1, DEFA6, DEFA5, ZC3H12B, DEFA9P, DEFA11P, KCNN2,
MIR2277, MCTP1, SLF1, LAS1L, NR2F1, FRMD8P1, DEFA8P, ZC4H2, POLR3G, KLF2, GATAD2A, RGS17, MAU2, FBXO30, LYSMD3, ADGRV1, GRM1, SUGP1, FBXL17, EPM2A, HAPLN4, FBXO5, LOC729966, MBLAC2, ZNF14,
MTRF1L, CETN3, NCAN, TM6SF2, LOC100507557, SHPRH, RAB32, PDE4C, VCX, PNPLA4, WNK3, PHF8, FAM120C, USP17L2, MIR651, LANCL3, IQSEC2, KDM5C, PRRG1, TSR2, XAGE1B, SSX7, SSX8P, SPIN4, XAGE3,
FAM156B, HUWE1, FGD1, XAGE2, RIBC1, MIRLET7F2, GNL3L, MIR98, HSD17B10, EIF1AX, SMC1A, RPS6KA3, SCARNA9L, MAP7D2, DEFB109A, OPHN1, FAM90A2P, FAM66D, AR, FAM90A25P, DEFB130A, LOC729732, FAM86B2, FAM86B1, EDA2R,
MIR223, UTRN, HEPH, MSN, VSIG4, MESP2, ARRDC3-AS1, ARRDC3, PJA2, SLC25A46, TMEM232, SPIN3, FAM156A, DEFB103A, SPIN2A, SPIN2B, TSPYL2, GPR173, DEFB4B, SPAG11B, DEFB106A, DEFB104B, RPL9, FAAH2, ZNF705B,
MSH2, DEFB105A, KCNK12, LOC100506990, DEFB107A, EPCAM, MIR559, FAM90A10, DEFB107B, SPAG11A, FAM90A7, IPMK, MAN2A1, ANPEP, MYO9A, LOC100289673, SENP8, DEFB4A, ZNF254, HAVCR1P1, ZNF726, CALM2, SGMS1, STPG4, MTRNR2L1,
ZNF705A, MIR605, PRKG1, RPSA2, AP3M1, VCL, CSTF2T, ZNF681, CAMK2G, PLAU, TOGARAM1, C10orf55, FAM27E5, UBBP4, USP22, FLJ36000, LINC02693, DHRS7B, KCNJ12, MAP2K3, ADK, LINC01563, TMEM11, ZNF503-AS1, ZNF503-AS2,
LRMDA, ZNF503, CCDC144NL, IDO2, IDO1, KAT6B, SFTPA1, TSPAN14, BEND3P3, SAMD8, SH2D4B, COMTD1, PRXL2A, DUSP29, DUSP13B, VDAC2, SFTPA2, CCDC144CP, EPN2-AS1, ALDH3A1, CDRT15L2, LGALS9B, SLC47A2, KRT16P3, EPN2-IT1,
ZCCHC24, MAT1A, LINC00648, DYDC1, TCIM, PLEKHA2, SPECC1, ULK2, EPN2, AKAP10, LOC100287072, B9D1, RNF112, MIR1180, MFAP4, MAPK7, MDGA2, SLC47A1, DYDC2, TM2D2, SNORA59A, HTRA4, NELL2, ALDH3A2, ADAM2,
ADAM9, FBXO33, LOC645166, FAM86C2P, RNF5P1, TACC1, ADAM32, LOC100288846, LINC03042, LOC100130964, LSM1, ADAM18, BAG4, STAR, FGFR1, EIF4EBP1, PLPP5, ASH2L, NSD3, LETM2, PLPBP, DDHD2, ADGRA2, ZNF703, BRF2,
ERLIN2, LOC728024, RAB11FIP1, ADRB3, SNORA51, GOT1L1, LINC02912, CCAT1, POU5F1B, MIR4278, TENT4A, LOC442132, ADCY2, ZFR, MIR4279, MTMR12, ADAMTS12, LOC285692, PDZD2, GOLPH3, CTNND2, LSP1P3, CDH6, PRDM9, CDH10,
PMCHL1, CDH9, GUSBP1, CDH12, CDH18, SNORD112, MIR1204, PVT1

Low copy number (3):
MZF1, LOC100131691, LINC00226
